# NAD+ diphosphatase activity

Organism: Mus musculus
Source: Gene Ontology annotations
Aspect: molecular function
Evidence codes: EXP inferred from experiment; IBA biological aspect of ancestor; IEA electronic annotation; ISO sequence orthology

Catalysis of the reaction: NAD+ + H2O = AMP + NMN.

Genes annotated directly (4):
- Enpp5 (ectonucleotide pyrophosphatase/phosphodiesterase 5): enables, EXP PMID:28898552; IBA; IEA; ISO
- Nudt12 (nudix hydrolase 12): enables, EXP PMID:31101919; IEA; ISO; ISO PMID:12790796
- Nudt13 (nudix hydrolase 13): enables, EXP PMID:31101919; IEA
- Selenoo (selenoprotein O): enables, IEA; ISO

Identifier: GO:0000210
Synonyms: NAD(+) pyrophosphatase activity; NAD+ phosphohydrolase activity; NAD+ pyrophosphatase activity
Parent terms: is a dinucleotide phosphatase activity
